GO term: protein urmylation
Species: Arabidopsis thaliana
Database: Gene Ontology annotations
Description: Covalent attachment of the ubiquitin-like protein URM1 to another protein.
Identifier: GO:0032447
Parent terms: is a protein modification by small protein conjugation
Aspect: biological process
Evidence codes: IBA biological aspect of ancestor; IEA electronic annotation

Genes annotated directly (4):
- AT3G61113 (Ubiquitin related modifier 1): involved in, IBA; IEA
- AT4G35910 (Adenine nucleotide alpha hydrolases-like superfamily protein): involved in, IEA
- AT2G45695 (Ubiquitin related modifier 1): involved in, IBA; IEA
- ROL5 (repressor of lrx1): involved in, IEA
